Organism: Rattus norvegicus
Source: Rat Genome Database disease ontology annotations
Evidence codes: ISO sequence orthology

Genes annotated directly (1):
- Mbl2 (mannose binding lectin 2): ISO PMID:17470593

Disease: bacterial vaginosis
A vaginitis that is characterized by a grayish vaginal discharge usually of foul odor and the presence of Gardnerella vaginalis.
Identifier: DOID:3385
Synonyms: Bacterial Vaginitides; Bacterial Vaginitis; Bacterial Vaginoses; Nonspecific Vaginitis
Parent terms: is a bacterial infectious disease; is a vaginitis
